Disease: familial retinoblastoma
Species: Xenopus laevis
Database: Alliance of Genome Resources disease annotations
Identifier: DOID:4648
Synonyms: familial retinoblastomas; hereditary retinoblastoma; hereditary retinoblastomas
Parent terms: is a retinoblastoma
Evidence codes: IEA electronic annotation

Associated genes (1):
- rb1.S (retinoblastoma 1 S homeolog): implicated via orthology, IEA based on RB1 (Hsa)
